# AKR7L

Organism: Homo sapiens
Source: miEAA, miRTarBase mature

microRNAs (17):
hsa-miR-103b hsa-miR-122-5p hsa-miR-143-5p hsa-miR-3135b hsa-miR-3194-3p hsa-miR-34a-5p hsa-miR-3652 hsa-miR-4430 hsa-miR-504-3p hsa-miR-5691 hsa-miR-5693 hsa-miR-5698 hsa-miR-6499-3p hsa-miR-6805-3p hsa-miR-6854-5p hsa-miR-7705 hsa-miR-891a-3p
